# DNA-(apurinic or apyrimidinic site) endonuclease activity

Organism: Danio rerio
Source: Gene Ontology annotations
Aspect: molecular function
Evidence codes: IBA biological aspect of ancestor; IDA direct assay; IEA electronic annotation; ISS sequence or structural similarity

Catalysis of the cleavage of the C-O-P bond in the AP site created when DNA glycosylase removes a damaged base, involved in the DNA base excision repair pathway (BER).

Genes annotated directly (5):
- apex1 (apurinic/apyrimidinic endodeoxyribonuclease 1): enables, IDA PMID:33842455; IBA
- aplf (aprataxin and PNKP like factor): enables, IEA; IBA
- neil3 (nei-like DNA glycosylase 3): enables, IEA
- nthl1 (nth-like DNA glycosylase 1): enables, IEA; IBA
- tatdn3 (TatD DNase domain containing 3): enables, ISS

Further genes annotated to more specific terms (4):
- xrcc6 (X-ray repair cross complementing 6)
- ogg1 (8-oxoguanine DNA glycosylase)
- xrcc5 (X-ray repair complementing 5)
- polb (polymerase (DNA directed), beta)

Identifier: GO:0003906
Synonyms: abasic deoxyendoribonuclease activity; AP deoxyendoribonuclease activity; apurinic deoxyendoribonuclease activity; apurinic/apyrimidinic endodeoxyribonuclease activity; apyrimidinic deoxyendoribonuclease activity; deoxyribonuclease (apurinic or apyrimidinic) activity
Parent terms: is a DNA endonuclease activity
Child terms with annotated genes: class II DNA-(apurinic or apyrimidinic site) endonuclease activity (1); class I DNA-(apurinic or apyrimidinic site) endonuclease activity (7)
